GO term: positive regulation of superoxide anion generation
Species: Homo sapiens
Database: Gene Ontology annotations
Description: Any process that activates or increases the frequency, rate or extent of enzymatic generation of superoxide by a cell.
Identifier: GO:0032930
Synonyms: positive regulation of superoxide release; up regulation of superoxide release; up-regulation of superoxide release; upregulation of superoxide release
Parent terms: is a regulation of superoxide anion generation; is a positive regulation of reactive oxygen species metabolic process
Regulates: positively regulates superoxide anion generation
Aspect: biological process
Evidence codes: IDA direct assay; IEA electronic annotation; IGI genetic interaction; IMP mutant phenotype; ISS sequence or structural similarity; NAS non-traceable author statement; TAS traceable author statement

Genes annotated directly (20):
- ITGB2 (integrin subunit beta 2): involved in, NAS (occurs in midbrain; occurs in glial cell; part of cellular response to stress) PMID:18981141; IGI with ITGAM, CD177 (occurs in mature neutrophil) PMID:21193407
- CRP (C-reactive protein): involved in, IDA (has input UniProtKB:Q9TTK7; occurs in endothelial cell) PMID:24141169
- MAPT (microtubule associated protein tau): involved in, IMP (happens during negative regulation of mitochondrial fission) PMID:22920254
- PRKCD (protein kinase C delta): involved in, IMP PMID:19801500
- SOD1 (superoxide dismutase 1): involved in, IDA PMID:18219391
- GSTP1 (glutathione S-transferase pi 1): involved in, ISS
- CYBA (cytochrome b-245 alpha chain): involved in, IEA
- AGT (angiotensinogen): involved in, TAS PMID:19193863
- FPR2 (formyl peptide receptor 2): involved in, ISS (occurs in neutrophil)
- GNAI2 (G protein subunit alpha i2): involved in, IEA
- PRKCE (protein kinase C epsilon): acts upstream of, TAS PMID:19193863
- ITGAM (integrin subunit alpha M): involved in, IGI with ITGB2, CD177 (occurs in mature neutrophil) PMID:21193407; ISS (occurs in midbrain; occurs in glial cell; has input NCF1; part of cellular response to stress); ISS (occurs in hippocampal formation; occurs in microglial cell; causally upstream of positive regulation of microglial cell mediated cytotoxicity)
- SYK (spleen associated tyrosine kinase): involved in, IMP (occurs in dendritic cell) PMID:19358895
- CLEC7A (C-type lectin domain containing 7A): involved in, IDA (occurs in dendritic cell) PMID:19358895
- F2RL1 (F2R like trypsin receptor 1): involved in, IDA PMID:11714832
- APP (amyloid beta precursor protein): involved in, IGI with UniProtKB:O88536 (occurs in neutrophil) PMID:11316806
- CD177 (CD177 molecule): involved in, IGI with ITGB2, ITGAM (occurs in mature neutrophil) PMID:21193407
- TYROBP (transmembrane immune signaling adaptor TYROBP): involved in, ISS (occurs in hippocampal formation; causally upstream of positive regulation of microglial cell mediated cytotoxicity; occurs in microglial cell); IEA
- TGFB1 (transforming growth factor beta 1): involved in, IDA PMID:22073128
- ELAVL1 (ELAV like RNA binding protein 1): involved in, IEA

Complexes and other annotated entities (1):
- Integrin alphaM-beta2 complex: involved in, ISS (occurs in midbrain; occurs in glial cell; has input NCF1; part of cellular response to stress)
